Organism: Caenorhabditis elegans
Source: Alliance of Genome Resources disease annotations
Evidence codes: IEA electronic annotation

Associated genes (1):
- fars-2 (phenylalanine--tRNA ligase): implicated via orthology, IEA based on FARS2 (Hsa), PheRS-m (Dme)

Further genes annotated to more specific terms (102):
- slc-25A18.1 (Mitochondrial glutamate carrier 1)
- par-5 (14-3-3 domain-containing protein;14-3-3-like protein 1)
- dhs-8 (SDR family NAD(P)-dependent oxidoreductase)
- cone-1 (Protein CASP)
- pigq-1 (PMT_2 domain-containing protein)
- arv-1 (Protein ARV)
- glt-6 (Putative sodium-dependent excitatory amino acid transporter glt-6)
- idhb-1 (putative isocitrate dehydrogenase)
- idha-1 (putative isocitrate dehydrogenase)
- hap-1 (Inosine triphosphate pyrophosphatase)
- lst-6 (Lateral Signaling Target)
- rbc-1 (RAVE complex protein Rav1 C-terminal domain-containing protein)
- tbc-7 (Rab-GAP TBC domain-containing protein;TLDc domain-containing protein)
- kvs-5 (BTB domain-containing protein)
- slo-2 (RCK N-terminal domain-containing protein)
- hrpu-1 (B30.2/SPRY domain-containing protein)
- glna-1 (glutaminase)
- nstp-3 (UDP-galactose transporter)
- K02F3.2 (putative calcium-binding mitochondrial carrier K02F3.2)
- ftt-2 (14-3-3 domain-containing protein;14-3-3-like protein 2)
- cdkr-3 (CDK5RAP3 protein homolog)
- ufbp-1 (DDRGK domain-containing protein 1)
- pyr-1 (Glutamine-dependent carbamoyl-phosphate synthase)
- kvs-4 (BTB domain-containing protein;putative voltage-gated potassium channel subunit kvs-4)
- Y48E1B.17 (PIG-P domain-containing protein)
- unc-49 (Gamma-aminobutyric acid receptor subunit beta;Neur_chan_memb domain-containing protein;Neurotransmitter-gated ion-channel ligand-binding domain-containing protein;Neurotransmitter-gated ion-channel transmembrane domain-containing protein;uncharacterized protein)
- lgc-36 (Ligand-Gated ion Channel)
- unc-71 (Disintegrin and metalloproteinase domain-containing protein unc-71)
- gex-2 (Cytoplasmic FMR1-interacting protein homolog)
- srf-3 (UDP-galactose/UDP-N-acetylglucosamine transporter srf-3)
- phac-1 (Phosphatase and actin regulator 2)
- glt-1 (Excitatory amino acid transporter)
- glt-5 (Amino acid transporter)
- rars-2 (putative arginine--tRNA ligase, mitochondrial)
- got-2.2 (Aspartate aminotransferase)
- C11H1.7 (DUF3456 domain-containing protein)
- pigb-1 (Mannosyltransferase)
- C18B12.4 (RING-type domain-containing protein)
- nstp-5 (UDP-galactose transporter)
- unc-2 (Voltage-dependent calcium channel type A subunit alpha-1)
- spc-1 (Spectrin alpha chain)
- let-756 (Protein let-756)
- ZK1236.1 (Translation factor GUF1 homolog, mitochondrial)
- alr-1 (Homeobox ARX homolog alr-1)
- kcc-2 (K+/Cl-Cotransporter)
- unc-25 (Glutamate decarboxylase;Glutamate decarboxylase 1)
- gbb-2 (Gamma-aminobutyric acid type B receptor subunit 2)
- rml-1 (UTP--glucose-1-phosphate uridylyltransferase)
- nstp-6 (Nucleotide Sugar TransPorter family)
- nstp-7 (Nucleotide Sugar TransPorter family)
- nac-3 (Sodium-dependent high-affinity dicarboxylate transporter 3)
- D1005.2 (UTP--glucose-1-phosphate uridylyltransferase)
- trak-1 (HAP1 N-terminal domain-containing protein)
- kqt-1 (Potassium voltage-gated channel subfamily KQT member 5)
- ncap-1 (NECAP PHear domain-containing protein)
- F32A5.8 (DeHydrogenases, Short chain)
- apb-3 (AP-3 complex subunit beta)
- eat-6 (Sodium/potassium-transporting ATPase subunit alpha)
- him-1 (Structural maintenance of chromosomes protein 1)
- eef-1A.2 (Elongation factor 1-alpha)
- mdh-2 (Malate dehydrogenase, mitochondrial)
- DC2.5 (DeHydrogenases, Short chain)
- C29F5.8 (DOMON domain-containing protein)
- idhg-2 (Isocitrate dehydrogenase)
- F54B3.1 (Protein SZT2)
- algn-13 (UDP-N-acetylglucosamine transferase subunit ALG13)
- odr-8 (Ufm1-specific protease)
- unc-18 (Acetylcholine regulator unc-18)
- slc-25A18.2 (SLC (SoLute Carrier) homolog)
- glna-2 (Putative glutaminase 2;glutaminase)
- K10H10.6 (Ketoreductase domain-containing protein)
- gab-1 (Gamma-aminobutyric acid receptor subunit beta)
- lgc-37 (Ligand-Gated ion Channel)
- Y57G11A.4 (DOMON domain-containing protein)
- nac-1 (Sodium-dependent low-affinity dicarboxylate transporter 1)
- uba-5 (Ubiquitin-like modifier-activating enzyme 5)
- shk-1 (Potassium voltage-gated channel protein shk-1)
- aars-2 (Alanine--tRNA ligase, cytoplasmic)
- F21D5.5 (uncharacterized protein)
- piga-1 (PIGA GPI anchor biosynthesis domain-containing protein)
- got-2.1 (Aspartate aminotransferase)
- swsn-6 (Actin-related protein 4)
- unc-26 (Synaptojanin)
- mdh-1 (Malate dehydrogenase, cytoplasmic)
- glt-7 (Amino acid transporter)
- dyn-1 (Dynamin)
- goa-1 (Guanine nucleotide-binding protein G(o) subunit alpha)
- cdk-8 (Cyclin-dependent kinase 8)
- dhs-7 (NAD(P)-binding protein)
- F46H5.4 (C2 DOCK-type domain-containing protein)
- nmr-2 (Ionotropic glutamate receptor C-terminal domain-containing protein;PBPe domain-containing protein)
- eef-1A.1 (Elongation factor 1-alpha)
- cpx-1 (Putative complexin-1)
- cnd-1 (Neurogenic differentiation factor 1)
- idhg-1 (Isocitrate dehydrogenase)
- E04F6.15 (DeHydrogenases, Short chain)
- pars-2 (Anticodon-binding domain-containing protein;Proline--tRNA ligase;putative proline--tRNA ligase, mitochondrial)
- glna-3 (Putative glutaminase 3)
- nstp-8 (Nucleotide Sugar TransPorter family)
- pacs-1 (Phosphofurin acidic cluster sorting protein 2)
- glt-3 (Putative sodium-dependent excitatory amino acid transporter glt-3)
- sqv-4 (UDP-glucose 6-dehydrogenase)

Disease: neonatal period electroclinical syndrome
An electroclinical syndrome with onset in the neonatal period less than 44 weeks of gestational age.
Identifier: DOID:0050702
Parent terms: is a electroclinical syndrome
Child terms with annotated genes: early infantile epileptic encephalopathy (101); benign neonatal seizures (2); early myoclonic encephalopathy (2)
